Organism: Drosophila melanogaster
Source: Alliance of Genome Resources curated wild-type expression

Genes expressed here (1):
- exex (extra-extra): (pharate adult stage P8, in situ reporter) PMID:27168166; (pupal stage P6, in situ reporter) PMID:27168166; 1 more

Structure: adult persistent motor neuron 14-Ib A1
Motor neuron of the early adult that develops from the larval VO2 motor neuron (MN14-Ib) in abdominal segment 1. During metamorphosis, it is remodeled to target temporary eclosion muscle VL2, which develops from larval ventral longitudinal 2 (VL2) muscle (muscle 13), rather than ventral oblique 2 (VO2) muscle (muscle 14). This neuron dies shortly after eclosion (Banerjee et al., 2016).
Identifier: FBbt:00047488
Parent terms: is a lineage NB3-1 primary motor neuron; is a adult persistent motor neuron
